Organism: Homo sapiens
Source: Harmonizome dataset DISEASES Text-mining Gene-Disease Association Evidence Scores
Set type: disease
Association: gene-disease associations from automated text-mining of biomedical literature
Measurement: association by text-mining

Genes (17):
LPIN2 PSTPIP2 IL1RN TNFRSF1B TNF NCF4 SH3BP2 PSTPIP1 STAB2 CRP MRAP HSF4 P2RX7 SMUG1 PHB2 NOD2 AIRE

Set: sapho syndrome
